# female genitalia development

Organism: Homo sapiens
Source: miEAA, miRPathDB GO Biological process mature

microRNAs (3):
hsa-miR-206, hsa-miR-516a-3p, hsa-miR-22-3p
